HEC265
Homo sapiens, Harmonizome dataset DepMap CRISPR Gene Dependency

cell line derived from endometrium (Cancer Cell Line Encyclopedia)

Link: https://depmap.org/portal/cell_line/ACH-000946
Set type: cell line
Association: gene-cell line associations by sensitivity of cell line to gene knockdown
Measurement: relative cell proliferation

Genes (365):
TCEA3, C2orf78, ATP1B1, TAB2, ACOT4, SLC38A9, C19orf12, PPM1F, ZNF3, TP53I13, GRIN2D, SNURF, SLC22A15, CFAP144, DEPDC5, AGAP1, CDA, STAT6, TMEM87A, C15orf62, EVA1C, DPPA2, C2orf42, ZNF24, SLC1A5,
PMEL, SEBOX, WRN, TBC1D10A, RTN3, CHRNA9, ZNF646, RAB42, MCEE, RIOX2, DDIT4, SLAMF8, ZNF337, BHLHA15, CCDC121, PSME1, SYPL2, PM20D1, PARD6G, ZNF699, CPNE7, EIF2AK4, IKBKB, CDV3, SPATA31A3,
FBXW12, DND1, C2orf69, CDPF1, CENPU, STK32B, TNIP1, UCK2, HDGF, ARHGAP23, KRT23, GLUL, SLC43A2, SYNPR, RPA4, ARMCX6, TRIM69, CSNK1D, IMPDH1, GORASP1, KPTN, PCNP, IFNA21, ZNF169, TP53I11,
SOCS5, SDHAF4, VAMP8, DOCK9, AJUBA, ARL2BP, CCDC158, MYL11, ZBTB43, PYGL, ENTPD6, TIMM17B, TRIR, RNF6, ZNF284, SHISA5, RNF103, PGBD2, SPINT2, KRT10, RNF5, EIF4A2, SYT16, POLQ, TMC1,
DPPA5, SESN2, IQCF1, KIAA1328, CCR3, CEBPG, FANCL, MKRN1, NSUN3, ZNF100, CNPY4, ANTXRL, ZNF230, CFAP52, PPHLN1, AK1, SNX27, SLAMF7, TDRD9, DKKL1, F2, ZKSCAN2, VASH1, OSTM1, ARGFX,
OR4S1, F3, VSTM2L, SORT1, IFITM2, MPPE1, MSANTD3, WFDC11, EFS, OR8I2, ZNF155, ELK1, BRIP1, PCCB, TPM2, MCCC2, ZNF91, HEXIM2, COX15, SFR1, MTIF3, CASP7, ZNF658, PDHB, CYS1,
SLC25A22, KCNA7, MT1F, CSDC2, ATP5MGL, ALDH7A1, TAF11, CORT, CEP68, ATF7, PRDM11, SSR3, RNF7, CD14, KRT13, OR7G3, JMY, RAB43, CASTOR2, AGBL2, YIPF6, PATJ, KNSTRN, RNF181, CRYGC,
GRM8, ASNS, DDX19A, NPRL2, MACIR, SLC9A8, TMEM97, PHF1, UBE2T, OTOS, ZMYM5, ZBTB22, ZFYVE19, ACOX3, PIN4, CIB4, AIMP2, RBM27, FGF9, COL8A1, C5, KCND1, KLF8, SYT7, SLC35G3,
PTX4, SQOR, WDR62, TOMM6, KLC3, EPS8L3, SUMO1, ZFR, SP3, CD52, TRAPPC6A, IL9R, ECEL1, BHLHE22, GFRA3, SOWAHB, SMARCAL1, IL17RE, SRD5A3, PPM1B, LPCAT4, DLGAP3, ZBTB3, UNC119, KRT15,
OR5K3, PF4, KCTD9, ALDH1A1, SH3BGR, UBP1, OR5B2, TASP1, MYCBP, IFNA14, SNTB2, TMEM256, OR13D1, CRIPT, TIPE3, MEX3C, UAP1, IL5, HAPLN1, PITPNM1, SHMT1, MDM4, PARD6B, GJD4, FANCC,
GPR148, PC, STARD3, TMEM69, SGCE, PLA2G4E, SSX1, WDR54, SPICE1, C1orf198, WWC1, PIWIL3, GTSE1, OLFML3, SLX9, MYO3B, DSCC1, MARK2, SLC16A12, MCFD2, ZNF606, FBN1, SLC38A2, H1-7, PLP2,
LRCH2, CENPP, RB1CC1, TNNT2, ADAM30, KIF12, CAPZA1, SNRPA, ZNF862, TMOD1, COBL, WFDC8, ATG12, EPSTI1, SLC31A1, GCSH, SZT2, DTX3, BPNT1, OR4D9, RPL22L1, ZFP69, KRTDAP, CARD8, ADH5,
GXYLT1, FAAP100, PNRC2, MACROH2A2, MYH8, RBIS, PSME2, ATF5, CFAP299, PDPR, KRT7, ZNF280D, TLCD1, OR4C46, ANKLE1, RCAN1, NFU1, HMGXB3, BANF2, PDP1, SELENOK, KLHL32, TRIP6, MMAB, ZNF692,
DCAF11, PLD5, LYSMD2, CTNNA1, USP24, IRGC, SLC25A25, TRAF2, CFAP97D1, POLH, HERC2, TSC2, OR7G1, GBP6, HSD17B12, CLDN6, DLD, TMEM41B, NRBF2, BTC, LMTK2, RABL2B, ADA2, UQCC3, ITGAM,
THNSL2, RNF41, HMGCL, TRNAU1AP, DEFB134, SH3BP4, WDR45, RALGAPA1, SNN, PXN, LY6G6C, TMSB10, TMEM119, B4GALT4, NAB2
